Odorrana versabilis: curated Gene Ontology annotations
Source: UniProt-GOA
Evidence codes: EXP inferred from experiment; ISS sequence or structural similarity

defense response to Gram-negative bacterium (biological process, GO:0050829)
- Q2UXV8 (Brevinin-1V): involved in, ISS

defense response to Gram-positive bacterium (biological process, GO:0050830)
- Q2UXV8: involved in, ISS

hemolysis in another organism (biological process, GO:0044179)
- Q2UXV8: involved in, ISS in interaction with taxon 9606

extracellular region (cellular component, GO:0005576)
- Q1JS87 (Esculentin-1Vb): located in, EXP PMID:16621152
- Q1JS89 (Esculentin-2Vb): located in, EXP PMID:16621152
- Q2UXV8: located in, ISS
